decreased galactosyltransferase activity
Schizosaccharomyces pombe, PomBase single-locus phenotype annotations

A molecular function phenotype in which the observed rate of a galactosyltransferase activity is decreased.

Identifier: FYPO:0006806
Synonyms: reduced galactosyltransferase activity
Parent terms: is a decreased catalytic activity; is a abnormal galactosyltransferase activity

Genes whose perturbation gives this phenotype (2):
- gma12 (Golgi alpha-1,2-galactosyltransferase Gma12): gma12::ura4+ (disruption, Not assayed or wild type, cell growth assay) PMID:9839953
- gmh3 (alpha-1,2-galactosyltransferase Gmh3): gmh3::ura4+ (disruption, Not assayed or wild type, cell growth assay) PMID:9839953
